# Snijders Blok-Fisher Syndrome

Organism: Rattus norvegicus
Source: Rat Genome Database disease ontology annotations
Evidence codes: ISO sequence orthology

A neurodevelopmental disorder characterized by global developmental delay, hypotonia, variable impaired intellectual development, and specifically impaired speech and language acquisition. Patients achieve independent ambulation. Dysmorphic features include abnormal, cupped, or prominent ears and ocular anomalies.

Genes annotated directly (1):
- Pou3f3 (POU class 3 homeobox 3): ISO from OMIM; ISO from ClinVar PMID:25741868

Identifier: DOID:9004310
Synonyms: POU3F3-RELATED DISORDER; SNIBFIS
Parent terms: is a Muscle Hypotonia; is a Developmental Disabilities
